GO term: brain renin-angiotensin system
Species: Rattus norvegicus
Database: Gene Ontology annotations
Description: The process in which an angiotensin-mediated signaling system present in the brain regulates the force with which blood passes through the circulatory system.
Identifier: GO:0002035
Parent terms: is a nervous system process involved in regulation of systemic arterial blood pressure; is a regulation of blood volume by renin-angiotensin
Child terms with annotated genes: angiotensin-mediated drinking behavior (3)
Aspect: biological process
Evidence codes: IMP mutant phenotype; ISO sequence orthology

Genes annotated directly (1):
- Mif (macrophage migration inhibitory factor): involved in, IMP PMID:17261648

Genes annotated directly: acts upstream of or within, ISO (4):
Agtr2 Agt Rps6ka2 Agtr1a

Shown not to apply (1):
- Agtr1b (angiotensin II receptor, type 1b): acts upstream of or within, ISO

Further genes annotated to more specific terms (2):
Tacr1, Ace2
